VAT1L
Homo sapiens, miEAA, NPInter mature

microRNAs (16):
hsa-miR-605-5p hsa-miR-3128 hsa-miR-642a-5p hsa-miR-1260b hsa-miR-612 hsa-miR-629-3p hsa-miR-23a-3p hsa-miR-1260a hsa-miR-1285-3p hsa-miR-1224-3p hsa-miR-302f hsa-miR-4307 hsa-miR-141-3p hsa-miR-23b-3p hsa-miR-130a-3p hsa-miR-532-3p
